Set: meningiomas
Species: Homo sapiens
Database: Harmonizome dataset GeneRIF Biological Term Annotations
Set type: biological term
Association: gene-biological term associations from literature-supported statements describing functions of genes
Measurement: association by literature curation

Genes (126):
- ABCC5 (ATP binding cassette subfamily C member 5)
- AKT1 (AKT serine/threonine kinase 1)
- ANPEP (alanyl aminopeptidase, membrane)
- AQP4 (aquaporin 4)
- BCL2 (BCL2 apoptosis regulator)
- BIRC5 (baculoviral IAP repeat containing 5)
- BSG (basigin (Ok blood group))
- CA9 (carbonic anhydrase 9)
- CASP3 (caspase 3)
- CAV1 (caveolin 1)
- CCN2 (cellular communication network factor 2)
- CCND1 (cyclin D1)
- CDC50B (cell division cycle 50 P4-ATPase accessory subunit B)
- CDH1 (cadherin 1)
- CDKN1A (cyclin dependent kinase inhibitor 1A)
- CDKN2A (cyclin dependent kinase inhibitor 2A)
- CEBPD (CCAAT enhancer binding protein delta)
- CHEK2 (checkpoint kinase 2)
- CKS2 (CDC28 protein kinase regulatory subunit 2)
- CLDN1 (claudin 1)
- CLDN11 (claudin 11)
- COL4A6 (collagen type IV alpha 6 chain)
- CST3 (cystatin C)
- CSTB (cystatin B)
- CTNNB1 (catenin beta 1)
- CTSB (cathepsin B)
- CTSL (cathepsin L)
- DAB2 (DAB adaptor protein 2)
- DLC1 (DLC1 Rho GTPase activating protein)
- EGFR (epidermal growth factor receptor)
- ELAVL1 (ELAV like RNA binding protein 1)
- ELAVL4 (ELAV like RNA binding protein 4)
- ENG (endoglin)
- EPB41 (erythrocyte membrane protein band 4.1)
- EPB41L3 (erythrocyte membrane protein band 4.1 like 3)
- EPOR (erythropoietin receptor)
- ERBB2 (erb-b2 receptor tyrosine kinase 2)
- ERCC5 (ERCC excision repair 5, endonuclease)
- ETS1 (ETS proto-oncogene 1, transcription factor)
- FASN (fatty acid synthase)
- FGF2 (fibroblast growth factor 2)
- FLT1 (fms related receptor tyrosine kinase 1)
- FN1 (fibronectin 1)
- GJA1 (gap junction protein alpha 1)
- GJB2 (gap junction protein beta 2)
- GNRH1 (gonadotropin releasing hormone 1)
- GNRHR (gonadotropin releasing hormone receptor)
- H1-3 (H1.3 linker histone, cluster member)
- HERPUD1 (homocysteine inducible ER protein with ubiquitin like domain 1)
- HIF1A (hypoxia inducible factor 1 subunit alpha)
- HIF3A (hypoxia inducible factor 3 subunit alpha)
- HLA-A (major histocompatibility complex, class I, A)
- HOXA6 (homeobox A6)
- HOXA9 (homeobox A9)
- IDO1 (indoleamine 2,3-dioxygenase 1)
- IGF1 (insulin like growth factor 1)
- IGF2BP1 (insulin like growth factor 2 mRNA binding protein 1)
- IL6 (interleukin 6)
- ITGA3 (integrin subunit alpha 3)
- KDR (kinase insert domain receptor)
- KIT (KIT proto-oncogene, receptor tyrosine kinase)
- KLF4 (KLF transcription factor 4)
- KPNA2 (karyopherin subunit alpha 2)
- LAMB1 (laminin subunit beta 1)
- LEPR (leptin receptor)
- LMX1A (LIM homeobox transcription factor 1 alpha)
- LRIG1 (leucine rich repeats and immunoglobulin like domains 1)
- LRIG2 (leucine rich repeats and immunoglobulin like domains 2)
- MEG3 (maternally expressed 3)
- MGMT (O-6-methylguanine-DNA methyltransferase)
- MIR145 (microRNA 145)
- MIR200A (microRNA 200a)
- MIR335 (microRNA 335)
- MKI67 (marker of proliferation Ki-67)
- MLH1 (mutL homolog 1)
- MMP13 (matrix metallopeptidase 13)
- MMP14 (matrix metallopeptidase 14)
- MMP2 (matrix metallopeptidase 2)
- MMP9 (matrix metallopeptidase 9)
- MYC (MYC proto-oncogene, bHLH transcription factor)
- NDRG2 (NDRG family member 2)
- NF2 (NF2, moesin-ezrin-radixin like (MERLIN) tumor suppressor)
- NR3C1 (nuclear receptor subfamily 3 group C member 1)
- ODC1 (ornithine decarboxylase 1)
- PARP1 (poly(ADP-ribose) polymerase 1)
- PDCD10 (programmed cell death 10)
- PGR (progesterone receptor)
- PLAUR (plasminogen activator, urokinase receptor)
- PRDM2 (PR/SET domain 2)
- PTGS2 (prostaglandin-endoperoxide synthase 2)
- RACGAP1 (Rac GTPase activating protein 1)
- RAD54L (RAD54 like)
- RB1 (RB transcriptional corepressor 1)
- ROS1 (ROS proto-oncogene 1, receptor tyrosine kinase)
- SEMA3A (semaphorin 3A)
- SFRP1 (secreted frizzled related protein 1)
- SMARCB1 (SWI/SNF related BAF chromatin remodeling complex subunit B1)
- SMARCE1 (SWI/SNF related BAF chromatin remodeling complex subunit E1)
- SMO (smoothened, frizzled class receptor)
- SNAI2 (snail family transcriptional repressor 2)
- SPARC (secreted protein acidic and cysteine rich)
- SPP1 (secreted phosphoprotein 1)
- SSTR2 (somatostatin receptor 2)
- STS (steroid sulfatase)
- SUFU (SUFU negative regulator of hedgehog signaling)
- TERT (telomerase reverse transcriptase)
- TGFB1 (transforming growth factor beta 1)
- TGM2 (transglutaminase 2)
- TIMP3 (TIMP metallopeptidase inhibitor 3)
- TK1 (thymidine kinase 1)
- TNC (tenascin C)
- TOP2A (DNA topoisomerase II alpha)
- TP53 (tumor protein p53)
- TP63 (tumor protein p63)
- TRAF7 (TNF receptor associated factor 7)
- TWIST1 (twist family bHLH transcription factor 1)
- TYMS (thymidylate synthetase)
- VEGFA (vascular endothelial growth factor A)
- WWOX (WW domain containing oxidoreductase)
- XRCC1 (X-ray repair cross complementing 1)
- XRCC3 (X-ray repair cross complementing 3)
- YAP1 (Yes1 associated transcriptional regulator)
- YY1 (YY1 transcription factor)
- ZIC1 (Zic family zinc finger 1)
- ZIC2 (Zic family zinc finger 2)
- ZIC5 (Zic family zinc finger 5)
